GO Biological Process Annotations 2015
Organism: Homo sapiens
Source: Harmonizome

CREBBP, EP300, KAT2B (n-terminal peptidyl-lysine acetylation; The acetylation of the N-terminal lysine of proteins. (Gene Ontology, GO_0018076))
TP53INP1 (response to methyl methanesulfonate; Any process that results in a change in state or activity of a cell or an organism (in terms of movement, secretion, enzyme production, gene expression, etc.) as a result of a methyl methanesulfonate (MMS) stimulus. (Gene Ontology, GO_0072702))
LIAS, LIPT1, LIPT2, NDUFAB1, NNAT (protein lipoylation; The addition of a lipoyl group to an amino acid residue in a protein. (Gene Ontology, GO_0009249))
NRP1, PKD2 (renal artery morphogenesis; The process in which the anatomical structure of a renal artery is generated and organized. Renal arteries supply the kidneys with blood. (Gene Ontology, GO_0061441))
DDRGK1 (regulation of i-kappab phosphorylation; Any process that modulates the frequency, rate or extent of I-kappaB phosphorylation. (Gene Ontology, GO_1903719))
ADA, NUDT1, NUDT15, NUDT16, SAMHD1 (purine deoxyribonucleoside triphosphate catabolic process; The chemical reactions and pathways resulting in the breakdown of purine deoxyribonucleoside triphosphate, a compound consisting of a purine base linked to a deoxyribose sugar esterified with triphosphate on the sugar. (Gene Ontology, GO_0009217))
ISL1, MESP1, SOX17 (cardiac cell fate determination; The process involved in cardiac cell fate commitment. Once determination has taken place, a cell becomes committed to differentiate down a particular pathway regardless of its environment. (Gene Ontology, GO_0060913))
GBF1, PLK3, STX5, VRK1 (golgi disassembly; A cellular process that results in the breakdown of a Golgi apparatus that contributes to Golgi inheritance. (Gene Ontology, GO_0090166))
KLF2, KLF4 (cellular response to cycloheximide; Any process that results in a change in state or activity of a cell (in terms of movement, secretion, enzyme production, gene expression, etc.) as a result of a cycloheximide stimulus. Cycloheximide (actidione) is an antibiotic produced by some Streptomyces species which interferes with protein synthesis in eukaryotes. (Gene Ontology, GO_0071409))
CECR2, CFL1, GATAD2A, NODAL, OVOL2 (neural fold formation; The process in which the neural fold is formed. The edges of the neural plate thicken and move up to form a U-shaped structure called the neural groove. (Gene Ontology, GO_0001842))
STAR, TGFBR3 (response to luteinizing hormone; Any process that results in a change in state or activity of a cell or an organism (in terms of movement, secretion, enzyme production, gene expression, etc.) as a result of a luteinizing hormone stimulus. (Gene Ontology, GO_0034699))
NAA50 (mitotic sister chromatid cohesion, centromeric; The cell cycle process in which centromeres of sister chromatids are joined during mitosis. (Gene Ontology, GO_0071962))
TGFB3 (detection of hypoxia; The series of events in which a stimulus indicating lowered oxygen tension is received by a cell and converted into a molecular signal. Hypoxia, defined as a decline in O2 levels below normoxic levels of 20.8 - 20.95%, results in metabolic adaptation at both the cellular and organismal level. (Gene Ontology, GO_0070483))
CARTPT (positive regulation of epinephrine secretion; Any process that activates or increases the frequency, rate or extent of the regulated release of epinephrine. (Gene Ontology, GO_0032812))
CCR7, TNFSF4 (regulation of t cell costimulation; Any process that modulates the frequency, rate or extent of T cell costimulation. (Gene Ontology, GO_2000523))
APBA1, CACNA1A, CACNB4, TRPC4 (gamma-aminobutyric acid secretion; The regulated release of gamma-aminobutyric acid by a cell or a tissue. The gamma-aminobutyric acid is the principal inhibitory neurotransmitter in the brain but is also found in several extraneural tissues. (Gene Ontology, GO_0014051))
SOX8, SOX9 (retinal rod cell differentiation; The process in which a relatively unspecialized cell acquires the specialized features of a retinal rod cell. (Gene Ontology, GO_0060221))
MESP1 (cardiac atrium formation; The developmental process pertaining to the initial formation of a cardiac atrium from unspecified parts. A cardiac atrium receives blood from a vein and pumps it to a cardiac ventricle. (Gene Ontology, GO_0003210))
G6PC1, G6PC3, SLC17A3, SLC37A4 (glucose-6-phosphate transport; The directed movement of glucose-6-phosphate into, out of or within a cell, or between cells, by means of some agent such as a transporter or pore. Glucose-6-phosphate is a monophosphorylated derivative of glucose with the phosphate group attached to C-6. (Gene Ontology, GO_0015760))
ABR, BCR, SYK (regulation of neutrophil degranulation; Any process that modulates the frequency, rate, or extent of neutrophil degranulation. (Gene Ontology, GO_0043313))
ADIPOQ, C1QC, CUL4A, RARA, ZBTB46 (negative regulation of granulocyte differentiation; Any process that stops, prevents, or reduces the frequency, rate or extent of granulocyte differentiation. (Gene Ontology, GO_0030853))
PARK7, PRDX3 (peptidyl-cysteine oxidation; The oxidation of peptidyl-cysteine to peptidyl-L-cysteine sulfinic acid or peptidyl-L-cysteine sulfenic acid. (Gene Ontology, GO_0018171))
GLI3 (sagittal suture morphogenesis; The process in which the sagittal suture is generated and organized. (Gene Ontology, GO_0060367))
BBS2, BBS4, CATSPER1, CCSAP, CFAP20, MKKS (regulation of cilium-dependent cell motility; Any process that modulates the frequency, rate or extent of cilium-dependent cell motility. (Gene Ontology, GO_1902019))
HELT (gabaergic neuron differentiation in basal ganglia; The process in which a neuroblast acquires the specialized structural and functional features of a GABAergic inhibitory neuron in the basal ganglia. Differentiation includes the processes involved in commitment of a neuroblast to a GABAergic neuron. (Gene Ontology, GO_0021858))
ADIRF, SLC31A1 (response to cisplatin; Any process that results in a change in state or activity of a cell or an organism (in terms of movement, secretion, enzyme production, gene expression, etc.) as a result of a cisplatin stimulus. (Gene Ontology, GO_0072718))
DSCC1, MAU2, NIPBL, RB1 (maintenance of mitotic sister chromatid cohesion; The process in which the association between sister chromatids of a replicated chromosome is maintained as chromosomes condense, attach to the spindle in a bipolar orientation, and congress to the metaphase plate during a mitotic cell cycle. (Gene Ontology, GO_0034088))
CYP4F11, CYP4F2 (vitamin k catabolic process; The chemical reactions and pathways resulting in the breakdown of any of the forms of vitamin K, quinone-derived vitamins which are involved in the synthesis of blood-clotting factors in mammals. (Gene Ontology, GO_0042377))
IL3, KITLG, LYN, STAT5A (regulation of mast cell proliferation; Any process that modulates the frequency, rate or extent of mast cell proliferation. (Gene Ontology, GO_0070666))
SLC18A3, SLC22A1, SLC44A4 (acetate ester transport; The directed movement of an acetate ester into, out of or within a cell, or between cells, by means of some agent such as a transporter or pore. (Gene Ontology, GO_1901374))
